Organism: Homo sapiens
Source: Probes & Drugs

Targets (14):
- ADRA1A (adrenoceptor alpha 1A): cellular pActivity 4.82
- ADRA2B (adrenoceptor alpha 2B): biochemical pActivity 5.3
- ADRA2C (adrenoceptor alpha 2C): biochemical pActivity 5.16
- CHRM1 (cholinergic receptor muscarinic 1): biochemical pActivity 6.64
- CHRM3 (cholinergic receptor muscarinic 3): biochemical pActivity 5.85
- DRD2 (dopamine receptor D2): biochemical pActivity 4.8
- DRD3 (dopamine receptor D3): biochemical pActivity 5.77
- HRH1 (histamine receptor H1): biochemical pActivity 7.82
- HTR2A (5-hydroxytryptamine receptor 2A): cellular pActivity 4.82
- HTR2C (5-hydroxytryptamine receptor 2C): biochemical pActivity 5.52
- KCNH2 (potassium voltage-gated channel subfamily H member 2): biochemical pActivity 5.68
- SLC6A2 (solute carrier family 6 member 2): biochemical pActivity 5.29
- SLC6A3 (solute carrier family 6 member 3): biochemical pActivity 5.4
- SLC6A4 (solute carrier family 6 member 4): biochemical pActivity 5.87

Compound: BUTRIPTYLINE
